Organism: Xenopus tropicalis
Source: Alliance of Genome Resources disease annotations
Evidence codes: IEA electronic annotation

Associated genes (4):
- crp.2 (C-reactive protein, pentraxin-related, gene 2): marker via orthology, IEA based on CRP (Hsa)
- apcs.3 (amyloid P component, serum gene 1): marker via orthology, IEA based on CRP (Hsa)
- crp.1 (C-reactive protein, pentraxin-related, gene 1): marker via orthology, IEA based on CRP (Hsa)
- apcs.2 (amyloid P component, serum, gene 2): marker via orthology, IEA based on CRP (Hsa)

Disease: pharyngoconjunctival fever
A viral infectious disease that results in infection located in pharynx or located in conjunctiva, has material basis in Human adenovirus 3 or 7, serotypes of Mastadenovirus blackbeardi, which are transmitted by droplet spread of respiratory secretions or transmitted by fomites. The infection has symptom fever, has symptom lymphadenopathy of the neck, and has symptom headache.
Identifier: DOID:13801
Synonyms: adenoviral pharyngoconjunctivitis; human adenovirus infection; pharyngo conjunctival fever
Parent terms: is a conjunctival disease; is a Adenoviridae Infections
